Organism: Homo sapiens
Source: Alliance of Genome Resources disease annotations
Evidence codes: IAGP association of genotype and phenotype; IEA electronic annotation

Associated genes (4):
- ASAH1 (N-acylsphingosine amidohydrolase 1): implicated, IAGP PMID:11241842
- SPNS1 (SPNS lysolipid transporter 1, lysophospholipid): implicated via orthology, IEA based on spin (Dme)
- SPNS2 (SPNS lysolipid transporter 2, sphingosine-1-phosphate): implicated via orthology, IEA based on spin (Dme)
- SPNS3 (SPNS lysolipid transporter 3, sphingosine-1-phosphate (putative)): implicated via orthology, IEA based on spin (Dme)

Further genes annotated to more specific terms (26):
- ACE (angiotensin I converting enzyme)
- AGT (angiotensinogen)
- APOE (apolipoprotein E)
- ARSA (arylsulfatase A)
- CHIT1 (chitinase 1)
- GALC (galactosylceramidase)
- GBA1 (glucosylceramidase beta 1)
- GLA (galactosidase alpha)
- GLB1 (galactosidase beta 1)
- GM2A (ganglioside GM2 activator)
- HEXA (hexosaminidase subunit alpha)
- HEXB (hexosaminidase subunit beta)
- IL1A (interleukin 1 alpha)
- MAL (mal, T cell differentiation protein (MAL blood group))
- NAGA (alpha-N-acetylgalactosaminidase)
- NPC1 (NPC intracellular cholesterol transporter 1)
- NPC1L1 (NPC1 like intracellular cholesterol transporter 1)
- NPC2 (NPC intracellular cholesterol transporter 2)
- PKLR (pyruvate kinase L/R)
- PSAP (prosaposin)
- PSAPL1 (prosaposin like 1)
- SFTPB (surfactant protein B)
- SMPD1 (sphingomyelin phosphodiesterase 1)
- SUMF1 (sulfatase modifying factor 1)
- TNF (tumor necrosis factor)
- VDR (vitamin D receptor)

Disease: sphingolipidosis
A lipid storage disease characterized by functional deficiencies in the enzymes needed for lysosomal degradation of sphingolipid substrates.
Identifier: DOID:1927
Synonyms: sphingolipidoses; sphingolipid storage disease; sphingolipid storage diseases
Parent terms: is a Lysosomal Storage Diseases, Nervous System; is a lipid storage disease
Child terms with annotated genes: mucosulfatidosis (1); Farber lipogranulomatosis (1); metachromatic leukodystrophy (5); Krabbe disease (2); Fabry disease (6); Niemann-Pick disease (4); Gaucher's disease (5); gangliosidosis (4); sea-blue histiocytosis (1); Sulfatidosis (6)
